Organism: Homo sapiens
Source: miEAA, miRTarBase mature

microRNAs (2):
hsa-miR-155-5p, hsa-miR-98-5p

microRNA set: AKR1C3
